Phenotype: flat forehead
Species: Mus musculus
Database: Mouse Genome Informatics, Mammalian Phenotype annotations of single-gene genotypes
Description: abnormal flatness of the forehead
Identifier: MP:0030047
Synonyms: flattened forehead; frontal flattening
Parent terms: is a abnormal forehead shape

Genes whose perturbation gives this phenotype (3):
- Lrp2 (low density lipoprotein receptor-related protein 2): Lrp2<tm1Her>/Lrp2<tm1Her> PMID:8710893
- Lhx2 (LIM homeobox protein 2): Lhx2<tm1Dra>/Lhx2<tm1Dra> PMID:9247336
- Rb1 (RB transcriptional corepressor 1): Rb1<tm1Mlh>/Rb1<tm1Mlh> PMID:1406937; Rb1<tm2Mlh>/Rb1<tm2Mlh> PMID:1406937
